Organism: Candida albicans SC5314
Source: Gene Ontology annotations
Aspect: molecular function
Evidence codes: IEA electronic annotation; IMP mutant phenotype; ISS sequence or structural similarity; NAS non-traceable author statement

Genes annotated directly (4):
- ARG3 (ornithine carbamoyltransferase): enables, IEA
- CAN1 (Can1p): enables, NAS PMID:9559542
- SSY1 (Ssy1p): enables, IMP PMID:40695824; ISS PMID:14871944
- URA2 (bifunctional carbamoylphosphate synthetase/aspartate transcarbamylase): enables, IEA

Further genes annotated to more specific terms (1):
- CHO1 (CDP-diacylglycerol-serine O-phosphatidyltransferase)

GO term: amino acid binding
Binding to an amino acid, organic acids containing one or more amino substituents.
Identifier: GO:0016597
Parent terms: is a binding
Child terms with annotated genes: serine binding (1)
